# calcium-ion regulated exocytosis

Organism: Mus musculus
Source: Gene Ontology annotations
Aspect: biological process
Evidence codes: IBA biological aspect of ancestor; IDA direct assay; IEA electronic annotation; IMP mutant phenotype; ISO sequence orthology; ISS sequence or structural similarity; TAS traceable author statement

The release of intracellular molecules (e.g. hormones, matrix proteins) contained within a membrane-bounded vesicle by fusion of the vesicle with the plasma membrane of a cell, induced by a rise in cytosolic calcium-ion levels.

Genes annotated directly (19):
- Snapin (SNAP-associated protein): involved in, TAS (occurs in chromaffin cell) PMID:23949442
- Cacna1c (calcium channel, voltage-dependent, L type, alpha 1C subunit): acts upstream of or within, IMP (occurs in type B pancreatic cell; occurs in pancreas) PMID:12881419
- Tspan18 (tetraspanin 18): acts upstream of or within, IMP (occurs in endothelial cell; occurs in Weibel-Palade body; has input Vwf) PMID:30573509 | involved in, IEA
- Syn2 (synapsin II): involved in, IMP PMID:20338242
- Arhgap17 (Rho GTPase activating protein 17): acts upstream of or within, ISO
- Cadps (Ca2+-dependent secretion activator): involved in, ISO
- Syt7 (synaptotagmin VII): involved in, ISO
- Cacna1a (calcium channel, voltage-dependent, P/Q type, alpha 1A subunit): acts upstream of or within, IMP (occurs in chromaffin cell) PMID:12065603
- Sdf4 (stromal cell derived factor 4): involved in, IBA; ISO
- Vamp7 (vesicle-associated membrane protein 7): involved in, ISO; ISS PMID:14993220
- Vamp3 (vesicle-associated membrane protein 3): acts upstream of or within, IMP (occurs in chromaffin cell) PMID:15920476
- Vamp2 (vesicle-associated membrane protein 2): acts upstream of or within, IDA PMID:12145198; IMP (occurs in chromaffin cell) PMID:15920476
- Rab3a (RAB3A, member RAS oncogene family): involved in, IMP PMID:20338242
- Rims3 (regulating synaptic membrane exocytosis 3): involved in, ISS; ISO
- Orai1 (ORAI calcium release-activated calcium modulator 1): acts upstream of or within, ISO (occurs in endothelial cell; occurs in Weibel-Palade body; has input Vwf) PMID:30573509
- Rims2 (regulating synaptic membrane exocytosis 2): acts upstream of or within, IDA PMID:11056535
- Ppp3cb (protein phosphatase 3, catalytic subunit, beta isoform): involved in, IDA (occurs in type B pancreatic cell) PMID:11978799
- Stx1a (syntaxin 1A (brain)): acts upstream of or within, IMP PMID:10468580
- Rapgef4 (Rap guanine nucleotide exchange factor (GEF) 4): acts upstream of or within, IDA PMID:11056535

Further genes annotated to more specific terms (22):
- Stx1b (syntaxin 1B)
- Unc13a (unc-13 homolog A)
- Doc2b (double C2, beta)
- Nlrp5 (NLR family, pyrin domain containing 5)
- Rims1 (regulating synaptic membrane exocytosis 1)
- Syt6 (synaptotagmin VI)
- Stxbp2 (syntaxin binding protein 2)
- Stxbp3 (syntaxin binding protein 3)
- Snap25 (synaptosomal-associated protein 25)
- Syt1 (synaptotagmin I)
- Arl8b (ADP-ribosylation factor-like 8B)
- Eqtn (equatorin, sperm acrosome associated)
- Rasef (RAS and EF hand domain containing)
- Myh9 (myosin, heavy polypeptide 9, non-muscle)
- Stxbp1 (syntaxin binding protein 1)
- Vamp8 (vesicle-associated membrane protein 8)
- Syt10 (synaptotagmin X)
- Syt11 (synaptotagmin XI)
- Unc13d (unc-13 homolog D)
- Unc13b (unc-13 homolog B)
- Cadps2 (Ca2+-dependent activator protein for secretion 2)
- Unc13c (unc-13 homolog C)

Identifier: GO:0017156
Synonyms: calcium ion-dependent exocytosis
Parent terms: is a regulated exocytosis
Child terms with annotated genes: calcium ion-regulated exocytosis of neurotransmitter (13); cortical granule exocytosis (2); acrosomal vesicle exocytosis (5); zymogen granule exocytosis (3); dense core granule exocytosis (13); calcium ion regulated lysosome exocytosis (3)
